AARD (Homo sapiens): relations recorded in curated interaction databases

AARD interacts with CENPQ (IntAct/BioGRID) [PMID 32296183]; CEP57 (IntAct/BioGRID) [PMID 32296183]; GRIPAP1 (IntAct/BioGRID) [PMID 32296183]; KIAA0753 (IntAct/BioGRID) [PMID 32296183]; KRT24 (IntAct/BioGRID) [PMID 32296183]; KRT27 (IntAct/BioGRID) [PMID 32296183]; LMO4 (IntAct/BioGRID) [PMID 32296183]; MAGEB4 (IntAct/BioGRID) [PMID 32296183]; NTAQ1 (IntAct/BioGRID) [PMID 32296183]; STX1A (IntAct/BioGRID) [PMID 32296183]; STX2 (IntAct/BioGRID) [PMID 32296183]; STX5 (IntAct/BioGRID) [PMID 32296183]; TFIP11 (IntAct/BioGRID) [PMID 32296183]; TSGA10 (IntAct/BioGRID) [PMID 32296183]; VPS37C (IntAct/BioGRID) [PMID 32296183].